Set: Embryonal Rhabdomyosarcoma
Species: Homo sapiens
Database: Harmonizome dataset DisGeNET Gene-Disease Associations
Description: A form of RHABDOMYOSARCOMA arising primarily in the head and neck, especially the orbit, of children below the age of 10. The cells are smaller than those of other rhabdomyosarcomas and are of two basic cell types: spindle cells and round cells. This cancer is highly sensitive to chemotherapy and has a high cure rate with multi-modality therapy. (From Holland et al., Cancer Medicine, 3d ed, p2188). A poorly circumscribed morphologic variant of rhabdomyosarcoma. It is characterized by the presence of primitive skeletal muscle differentiation in any stage of myogenesis. There are three histologic types, spindle cell, botryoid and anaplastic. (Experimental Factor Ontology, EFO_0000437)
Link: https://www.disgenet.org/browser/0/1/0/C0206656
Set type: disease
Association: gene-disease associations curated from genetic association studies
Measurement: genetic association by data aggregation from genome-wide association and other genetic association studies

Genes (116):
IGF1R CRK UROD MYOD1 EGFR LRFN3 TSPAN31 CIB2 SLC67A1 SUV39H1 ICAM1 POLDIP2 MYCN EFNA1 MYOG MAP2K7 CD274 PTCH1 STATH CDKN1C CAV1 EPHB2 PROM1 TGFB1 KIDINS220
NRAS PIK3CA PAX7 PAX3 HEY1 COL11A2 HGF FOXO1 GRAP2 YAP1 NELL1 WWTR1 PIK3CD MTOR SMO TP53 ETV6 AHSA1 MEF2A ILK TEAD1 SGCA IARS1 FGFR4 BCOR
JUP IGF2 MAPK8 PTEN DUX4 ACTB SUFU ARID1A SRMS SETD2 MYF5 DICER1 DES EDIL3 ERBB2 PARP1 MEF2C CD163 ALK SMARCA4 PIK3CG PRKDC WNT2 AIMP2 ARHGEF25
AKT1 ALKBH6 RNF19A VANGL2 KRAS GLI1 MET MAPK1 NCOA2 HPSE PIK3CB SOS1 BUB1B CXCR4 TERT AMER1 CBL SMPD1 TH EZH2 HRAS NOTCH1 RHD NCOA1 DMD
AGER TAFAZZIN EWSR1 MMP2 MAPK14 NR0B1 SPRY1 SNAI1 EIF3K MDM2 YBX1 APEX1 VEGFA PPP1R2C CDK4 SMAD4
